3-methylglutaconic aciduria, type VIIB
Homo sapiens, GenCC gene-disease validity submissions

Identifier: MONDO:0014561

Genes (1):
- CLPB (ClpB family mitochondrial disaggregase): strong (autosomal recessive, Ambry Genetics); strong (autosomal recessive, Labcorp Genetics (formerly Invitae)) PMID:25473036 PMID:25597510; supportive (autosomal recessive, Orphanet) PMID:25597510 PMID:25597511; definitive (autosomal recessive, G2P) PMID:25597510 PMID:28687938
